Compounds and their targets, DGIdb
Organism: Homo sapiens
Each line gives the genes, then the name.

CYP1A2 (DTC) -> NSC-23217
CYP1A2 (DTC) -> NS 2028
CYP1A2 (DTC) -> MECLOFENOXATE
CYP1A2 (DTC) -> NSC-16211
CYP1A2 (DTC) -> PHENANTHRIDIN-6(5H)-ONE
CYP1A2 (DTC) -> ETOFENAMATE
CYP1A2 (DTC) -> QUAZINONE
CYP1A2 (DTC) -> AC-3579
CYP1A2 (DTC) -> 3,4,5-TRIM-4'-MTS
CYP1A2 (DTC) -> EPIRIZOLE
CYP1A2 (DTC) -> ALTRETAMINE
CYP1A2 (DTC) -> CGP 54626A
CYP1A2 (DTC) -> 6-NITROQUIPAZINE
CYP1A2 (DTC) -> 6-BENZYLAMINOPURINE
CYP1A2 (DTC) -> CID 3241690
CYP1A2 (DTC) -> NSC-600067
CYP1A2 (DTC) -> RO-166491
CYP1A2 (DTC) -> TRIMETAZIDINE
CYP1A2 (DTC) -> (S)-MIDODRINE
CYP1A2 (DTC) -> TODRALAZINE
CYP1A2 (DTC) -> 3-ACETYLCOUMARIN
CYP1A2 (DTC) -> PD168,077
CYP1A2 (DTC) -> 8-PHENYL THEOPHYLLINE
CYP1A2 (DTC); CBX1 (DTC); PDE5A (TTD) -> EXISULIND
CYP1A2 (DTC); CYP2C19 (DTC) -> NSC-123526
CYP1A2 (DTC); CYP2C19 (DTC) -> BMS-191011
CYP1A2 (DTC); CYP2C19 (DTC) -> 1-PHENYLBIGUANIDE
CYP1A2 (DTC); CYP2C19 (DTC) -> GR-103691
CYP1A2 (DTC); CYP2C9 (DTC); HTR4 (inhibitor; GuideToPharmacology) -> SB 203186
CYP1A2 (DTC); CYP2D6 (DTC) -> (R,S)-IFENPRODIL
CYP1A2 (DTC); CYP2D6 (DTC) -> SDZ 205557
CYP1A2 (DTC); CYP2D6 (DTC) -> ISOXSUPRINE
CYP1A2 (DTC); CYP2D6 (DTC) -> PROPOXYCAINE
CYP1A2 (DTC); CYP2D6 (DTC) -> HYDROCOTARNINE
CYP1A2 (DTC); CYP2D6 (DTC) -> DIMETHISOQUIN
CYP1A2 (DTC); CYP2D6 (DTC) -> ACEPROMAZINE
CYP1A2 (DTC); CYP2D6 (DTC); CYP3A4 (DTC) -> TRIM
CYP1A2 (DTC); CYP3A4 (DTC) -> 1-AMINOBENZOTRIAZOLE
CYP1A2 (DTC); CYP3A4 (DTC) -> AMIDATE
CYP1A2 (DTC); CYP3A4 (DTC) -> 5-AMINOISOQUINOLINE
